Organism: Mus musculus
Source: Mouse Genome Informatics, Mammalian Phenotype annotations of single-gene genotypes

Genes whose perturbation gives this phenotype (1):
- Myog (myogenin): Myog<tm1Whk>/Myog<tm1Whk> PMID:8393145

Further genes annotated to more specific terms (3):
En1, Hoxb, Bmpr1b

Phenotype: abnormal sternebra size
atypical size of any of the segments of the primordial sternum of the embryo; these segments fuse to form the body of the adult vertebrate sternum
Identifier: MP:0012280
Parent terms: is a abnormal sternebra morphology
Child terms with annotated genes: decreased sternebra size (3)
